Organism: Homo sapiens
Source: Gene Ontology annotations
Aspect: molecular function
Evidence codes: IBA biological aspect of ancestor; IDA direct assay; IEA electronic annotation; ISS sequence or structural similarity

Genes annotated directly (5):
- ASIC1 (acid sensing ion channel subunit 1): enables, IDA PMID:21036899; IDA PMID:22760635; ISS; IEA
- ASIC3 (acid sensing ion channel subunit 3): enables, IDA (has input potassium(1+)) PMID:9744806
- ZACN (zinc activated ion channel): enables, IDA PMID:26872532; IBA
- PKD1L3 (polycystin 1 like 3, transient receptor potential channel interacting): enables, IDA (has input calcium(2+); has output calcium(2+)) PMID:19464260; IDA PMID:22420714; IDA (has input sodium(1+); has output sodium(1+); has input potassium(1+); has output potassium(1+); has input magnesium(2+)) PMID:23212381; IEA
- PKD2L1 (polycystin 2 like 1, transient receptor potential cation channel): enables, IDA (has input sodium(1+); has output sodium(1+); has input potassium(1+); has output potassium(1+); has input magnesium(2+)) PMID:23212381; ISS; IEA

Shown not to apply (1):
- ASIC1 : enables, IDA PMID:21036899

Further genes annotated to more specific terms (3):
PACC1, ASIC2, AQP6

GO term: pH-gated monoatomic ion channel activity
Enables the transmembrane transfer of an inorganic ion by a channel that opens in response to a change in proton concentration (pH).
Identifier: GO:0160128
Synonyms: proton-gated ion channel activity
Parent terms: is a ligand-gated monoatomic ion channel activity
Child terms with annotated genes: pH-gated chloride channel activity (2); pH-gated sodium channel activity (2)
